Seckel syndrome 4
Mus musculus, Rat Genome Database disease ontology annotations

A Seckel syndrome that has material basis in homozygous mutation in the CENPJ gene on chromosome 13q12.

Identifier: DOID:0070010
Synonyms: SCKL4
Parent terms: is a Seckel syndrome; is a intellectual disability; is a microcephaly; is a Fetal Growth Retardation; is a Dwarfism
Evidence codes: IMP mutant phenotype; ISO sequence orthology

Genes annotated directly (1):
- Cpap (centrosome assembly and centriole elongation protein): IMP PMID:23166506; ISO from OMIM; ISO from ClinVar PMID:15793586; 1 more
